Neurodevelopmental Disorder
Homo sapiens, Harmonizome dataset DisGeNET Gene-Disease Associations

Link: https://www.disgenet.org/browser/0/1/0/C3280282
Set type: disease
Association: gene-disease associations curated from genetic association studies
Measurement: genetic association by data aggregation from genome-wide association and other genetic association studies

Genes (29):
- DOCK3 (dedicator of cytokinesis 3)
- TRAPPC6B (trafficking protein particle complex subunit 6B)
- NACC1 (nucleus accumbens associated 1)
- UFC1 (ubiquitin-fold modifier conjugating enzyme 1)
- PACS2 (phosphofurin acidic cluster sorting protein 2)
- BPTF (bromodomain PHD finger transcription factor)
- HECW2 (HECT, C2 and WW domain containing E3 ubiquitin protein ligase 2)
- SPTBN4 (spectrin beta, non-erythrocytic 4)
- ARHGEF2 (Rho/Rac guanine nucleotide exchange factor 2)
- PRUNE1 (prune exopolyphosphatase 1)
- ATN1 (atrophin 1)
- IRF2BPL (interferon regulatory factor 2 binding protein like)
- RERE (arginine-glutamic acid dipeptide repeats)
- VARS1 (valyl-tRNA synthetase 1)
- BRAT1 (BRCA1 associated ATM activator 1)
- GRIN1 (glutamate ionotropic receptor NMDA type subunit 1)
- RAB11B (RAB11B, member RAS oncogene family)
- LNPK (lunapark, ER junction formation factor)
- GRIA4 (glutamate ionotropic receptor AMPA type subunit 4)
- GNAO1 (G protein subunit alpha o1)
- GABBR2 (gamma-aminobutyric acid type B receptor subunit 2)
- ZSWIM6 (zinc finger SWIM-type containing 6)
- FOXK2 (forkhead box K2)
- GEMIN4 (gem nuclear organelle associated protein 4)
- WDR45B (WD repeat domain 45B)
- PLAA (phospholipase A2 activating protein)
- WARS2 (tryptophanyl tRNA synthetase 2, mitochondrial)
- SARS1 (seryl-tRNA synthetase 1)
- DHX30 (DExH-box helicase 30)
